# MKNK1

Organism: Homo sapiens
Source: Harmonizome dataset PhosphoSitePlus Substrates of Kinases
Set type: kinase
Association: substrate-kinase associations from low-throughput or high-throughput phosphoproteomics data
Measurement: association by data aggregation

MAP kinase interacting serine/threonine kinase 1. This gene encodes a Ser/Thr protein kinase that interacts with, and is activated by ERK1 and p38 mitogen-activated protein kinases, and thus may play a role in the response to environmental stress and cytokines. This kinase may also regulate transcription by phosphorylating eIF4E via interaction with the C-terminal region of eIF4G. Alternatively spliced transcript variants have been noted for this gene. [provided by RefSeq, Jan 2012] (NCBI Entrez Gene Database, 8569)

Genes (6):
EIF4E HNRNPA1 PLA2G4A PNPLA8 SFPQ SPRY2

Link: http://www.ncbi.nlm.nih.gov/gene/8569
